Organism: Homo sapiens
Source: Enrichr library CellMarker Augmented 2021
Set type: marker genes of a cell type
Resource: http://biocc.hrbmu.edu.cn/CellMarker/

Genes (102):
- ACRBP (acrosin binding protein)
- AIF1 (allograft inflammatory factor 1)
- APOBR (apolipoprotein B receptor)
- ARHGAP25 (Rho GTPase activating protein 25)
- ARHGAP30 (Rho GTPase activating protein 30)
- ARHGAP9 (Rho GTPase activating protein 9)
- BIN2 (bridging integrator 2)
- BTK (Bruton tyrosine kinase)
- C11orf21 (chromosome 11 open reading frame 21)
- C1orf162 (chromosome 1 open reading frame 162)
- CARD8 (caspase recruitment domain family member 8)
- CD244 (CD244 molecule)
- CD300A (CD300a molecule)
- CD300LB (CD300 molecule like family member b)
- CD300LF (CD300 molecule like family member f)
- CD37 (CD37 molecule)
- CD53 (CD53 molecule)
- CD84 (CD84 molecule)
- CD93 (CD93 molecule)
- CFP (complement factor properdin)
- CLEC12A (C-type lectin domain family 12 member A)
- CLEC1B (C-type lectin domain family 1 member B)
- CR1 (complement C3b/C4b receptor 1 (Knops blood group))
- CSF2RB (colony stimulating factor 2 receptor subunit beta)
- CSF3R (colony stimulating factor 3 receptor)
- CXCR2P1 (C-X-C motif chemokine receptor 2 pseudogene 1)
- CYTH4 (cytohesin 4)
- DOK2 (docking protein 2)
- DPEP2 (dipeptidase 2)
- EVI2B (ecotropic viral integration site 2B)
- FAM78A (family with sequence similarity 78 member A)
- FCER1G (Fc epsilon receptor Ig)
- FCN1 (ficolin 1)
- FERMT3 (FERM domain containing kindlin 3)
- FGD2 (FYVE, RhoGEF and PH domain containing 2)
- FGR (FGR proto-oncogene, Src family tyrosine kinase)
- GAB3 (GRB2 associated binding protein 3)
- GAPT (GRB2 binding adaptor protein, transmembrane)
- GIMAP1 (GTPase, IMAP family member 1)
- GIMAP4 (GTPase, IMAP family member 4)
- GIMAP6 (GTPase, IMAP family member 6)
- GIMAP8 (GTPase, IMAP family member 8)
- GMFG (glia maturation factor gamma)
- GP1BA (glycoprotein Ib platelet subunit alpha)
- HCK (HCK proto-oncogene, Src family tyrosine kinase)
- HCLS1 (hematopoietic cell-specific Lyn substrate 1)
- HK3 (hexokinase 3)
- IGSF6 (immunoglobulin superfamily member 6)
- ITGAL (integrin subunit alpha L)
- ITGAM (integrin subunit alpha M)
- ITGAX (integrin subunit alpha X)
- JAML (junction adhesion molecule like)
- KLHL6 (kelch like family member 6)
- LAIR1 (leukocyte associated immunoglobulin like receptor 1)
- LAPTM5 (lysosomal protein transmembrane 5)
- LCP2 (lymphocyte cytosolic protein 2)
- LILRA1 (leukocyte immunoglobulin like receptor A1)
- LILRA2 (leukocyte immunoglobulin like receptor A2)
- LILRB2 (leukocyte immunoglobulin like receptor B2)
- LRRC25 (leucine rich repeat containing 25)
- LST1 (leukocyte specific transcript 1)
- LYL1 (LYL1 basic helix-loop-helix family member)
- MNDA (myeloid cell nuclear differentiation antigen)
- MPEG1 (macrophage expressed 1)
- MYO1F (myosin IF)
- MYO1G (myosin IG)
- NCF1 (neutrophil cytosolic factor 1)
- NCF1B (neutrophil cytosolic factor 1B (pseudogene))
- NCF1C (neutrophil cytosolic factor 1C (pseudogene))
- NCF4 (neutrophil cytosolic factor 4)
- NCKAP1L (NCK associated protein 1 like)
- NFAM1 (NFAT activating protein with ITAM motif 1)
- P2RX1 (purinergic receptor P2X 1)
- PARVG (parvin gamma)
- PECAM1 (platelet and endothelial cell adhesion molecule 1)
- PIK3CG (phosphatidylinositol-4,5-bisphosphate 3-kinase catalytic subunit gamma)
- PIK3R6 (phosphoinositide-3-kinase regulatory subunit 6)
- PLEK (pleckstrin)
- PRAM1 (PML-RARA regulated adaptor molecule 1)
- PTPRC (protein tyrosine phosphatase receptor type C)
- RASAL3 (RAS protein activator like 3)
- RASGRP4 (RAS guanyl releasing protein 4)
- RCSD1 (RCSD domain containing 1)
- RGS18 (regulator of G protein signaling 18)
- RNASE6 (ribonuclease A family member 6)
- SASH3 (SAM and SH3 domain containing 3)
- SELP (selectin P)
- SIGLEC10 (sialic acid binding Ig like lectin 10)
- SIGLEC7 (sialic acid binding Ig like lectin 7)
- SIGLEC9 (sialic acid binding Ig like lectin 9)
- SIRPB2 (signal regulatory protein beta 2)
- SNX20 (sorting nexin 20)
- SPI1 (Spi-1 proto-oncogene)
- TIPE2 (TNF alpha induced protein 8 like 2)
- TLR8 (toll like receptor 8)
- TNFRSF1B (TNF receptor superfamily member 1B)
- TRAF3IP3 (TRAF3 interacting protein 3)
- TREML1 (triggering receptor expressed on myeloid cells like 1)
- TSPAN32 (tetraspanin 32)
- TYROBP (transmembrane immune signaling adaptor TYROBP)
- WAS (WASP actin nucleation promoting factor)
- WDFY4 (WDFY family member 4)

Gene list: Endothelial cell:Plasma
